# CHEMBL1022

Organism: Homo sapiens
Source: DSigDB
Evidence: Therapeutic Target Database

Inhibitor (5):
ADRA1A, ADRA1B, ADRA1D, ADRA2A, ADRA2C
